positive regulation of platelet-derived growth factor receptor signaling pathway
Sus scrofa, Gene Ontology annotations

Any process that increases the frequency, rate or extent of the platelet-derived growth factor receptor signaling pathway.

Identifier: GO:0010641
Synonyms: positive regulation of platelet-derived growth factor receptor signalling pathway
Parent terms: is a positive regulation of signal transduction; is a regulation of platelet-derived growth factor receptor signaling pathway
Regulates: positively regulates platelet-derived growth factor receptor signaling pathway
Child terms with annotated genes: positive regulation of platelet-derived growth factor receptor-beta signaling pathway (2)
Aspect: biological process
Evidence codes: IEA electronic annotation

Genes annotated directly (3):
- F3 (coagulation factor III, tissue factor): involved in, IEA
- F7 (coagulation factor VII): involved in, IEA
- IL1R1 (interleukin 1 receptor type 1): involved in, IEA

Further genes annotated to more specific terms (2):
- HIP1 (huntingtin interacting protein 1)
- HIP1R (huntingtin interacting protein 1 related)
